Mtf1 (metal-regulatory transcription factor 1)
Rattus norvegicus, TFLink, small- and large-scale evidence

Targets (1):
Mt1a
